Melnick-Needles syndrome
Rattus norvegicus, Alliance of Genome Resources disease annotations

An otopalatodigital syndrome spectrum disorder characterized by short stature, facial dysmorphism, osseous abnormalities involving the majority of the axial and appendicular skeleton resulting in impaired speech and masticatory problems that has material basis in heterozygous or hemizygous mutation in the FLNA gene on chromosome Xq28.

Identifier: DOID:0111788
Synonyms: Melnick Needles Osteodysplasty; MNS; Osteodysplasty of Melnick and Needles
Parent terms: is a X-linked monogenic disease; is a otopalatodigital syndrome spectrum disorder
Evidence codes: IEA electronic annotation

Associated genes (1):
- Flna (filamin A): implicated via orthology, IEA based on FLNA (Hsa)
